# Endothelial cell, Pancreas, Pancreatic Cancer

Organism: Homo sapiens
Source: CellMarker 2.0
Tissue: Pancreas
Condition: Pancreatic Cancer

Marker genes (3):
- CDH5 (cadherin 5): experiment (PMID 30658994)
- VWF (von Willebrand factor): experiment (PMID 30658994)
- ENG (endoglin): experiment (PMID 30658994)

Cell Ontology: CL:0000115
Papers: Experimental microdissection enables functional harmonisation of pancreatic cancer subtypes. Gut 2019 (PMID 30658994)
